12917207-TableS1
Homo sapiens, Enrichr library GeneSigDB

Study: PMID:12917207
Set type: gene signatures transcribed from tables of published papers
Resource: https://pubmed.ncbi.nlm.nih.gov/22110038/

Genes (297):
ZBTB4 VAPB PDP1 RBPMS PYCR1 RBM48 FBXO34 FOXO4 MYH11 REEP6 RNF7 FAU MAPKAPK5-AS1 PGLS CERCAM ANKRD13C TMPO DARS1 ZFX LETM1 AK2 ILK SLC1A1 TTC9 SH3BGRL2
ST3GAL2 COA6 EIF5B UGCG MYCBP2 LGR6 FNBP1L PTK7 VPS29 FTL PCCB HUS1 DNALI1 ZNF511 GJB1 PSMC2 NFIL3 AC006443.3 MPZL1 NDUFA12 PTPRS ARF6 EFEMP2 EEIG1 SSBP4
ERGIC1 SLC25A20 HSD3B1 ZC3H11A HNRNPDL DKC1 MAT2A POLG DMAC1 KRTCAP2 MYL5 PPP1CA DAB2 DAG1 CSNK1D COX8A SEC23A VMA21 FCGRT PLPP3 EXOSC1 VAMP4 COPS3 HCCS GLRX
HBG1 SDC2 RPS13 RPS25 MAFB CLK2 LAPTM4A EEA1 PLOD1 CASP7 POLR2D WDR41 CLN5 CRAT FAM187B RBM22 CEP104 BTG2 MEP1B ECHS1 UTP23 PEX5 ZBTB18 AC025165.7 GJA1
RAPGEF6 BMP1 SDC1 ALDOC TMEM164 MTOR SMO MAPK13 CLSTN1 PGM1 HBB XPO7 LCP2 APOE BIRC3 SNU13 C2CD2L SMARCA4 GK PRMT5 RHOA SNPH PLAGL2 MRPS22 RBMS2
TPT1 LRATD1 AZGP1 ATF3 TOR1A SERINC3 DIPK1B TRIP12 GPBP1 NDUFA5 CDS2 USP11 OSTC BTG1 EIF5 EFEMP1 CRADD ST6GALNAC6 RPA2 AC100786.1 HOOK2 RDX CTNNAL1 AC010724.3 PSEN1
ID2 S100A4 KRT19 AFDN JOSD1 DNAH2 PNPLA4 METAP2 CGB1 NADK MPST EIF3A HMGA1 TAOK2 KLF11 OTUB2 ACP3 LEPROTL1 CELA3B CDK2 CHD2 DYNLT1 ANK2 VIM RRP9
H3-3A PRICKLE1 CDK1 EIF4G1 SQSTM1 POGK METTL9 GAPDH POLR3D PDGFRA RASSF2 DDX39B KDM6A USF2 NBR1 DNAJC19 SCO1 NEK9 ENC1 TROAP SMAD4 HMGCS2 RABEPK MX1 RPL37A
HNRNPD ACO1 ANPEP KLF6 LRP10 ANXA2 TMED10 NUP54 DDI2 POLR2E ARFIP2 AMPD2 RREB1 PRAF2 SLC16A1 MORF4L2 NIPSNAP1 PYGL CSDE1 PLCD1 PARP1 HOXB13 ZNF165 PRCC GPC2
PLP1 PSENEN AP1S2 MS4A3 RBM6 PRNP UVRAG ADGRL2 MTDH MMUT SPINK5 TMCO1 TMEM9 RPS6 FSAF1 HNRNPA1 AL513282.2 AKT1S1 EIF3D BFAR PEX11A TMEM259 ARF3 VOPP1 FTH1
ATP5ME SLC35B4 MED19 RAB13 SNRPE GPR160 MMADHC UTP25 HAGHL MBTPS1 CTSA RPSA TTC1 REEP5 KDM4A KCNJ8 COMT SCAMP5 UBE3D JKAMP NMT1 TCF21 GBA2 IKBKG RBBP9
SEPTIN9 HTATIP2 CSPG5 BCAN TWF2 TIMELESS CXCL14 RGS14 UGT3A1 AC019322.5 PLIN2 ARL13B BIN1 PRPF8 RIPK1 VCP PLXNC1 TRPV1 PI4K2A SNX17 COL6A3 TMEM97
